# kynurenine metabolic process

Organism: Homo sapiens
Source: Harmonizome dataset GO Biological Process Annotations 2025
Set type: biological process
Association: gene-biological process associations from curated gene annotations
Measurement: association by literature curation

The chemical reactions and pathways involving kynurenine, the amino acid 3-(2-aminobenzoyl)-alanine. (Gene Ontology, GO_0070189)

Genes (9):
KYAT1, KMO, TDO2, AADAT, KYAT3, IDO2, AFMID, KYNU, IDO1

Link: http://amigo.geneontology.org/amigo/term/GO:0070189
